negative regulation of blood coagulation
Homo sapiens, miEAA, miRPathDB GO Biological process mature

microRNAs (3):
- hsa-miR-143-3p
- hsa-miR-204-5p
- hsa-miR-29b-3p
